GO term: sequence-specific DNA binding
Species: Homo sapiens
Database: Gene Ontology annotations
Description: Binding to DNA of a specific nucleotide composition, e.g. GC-rich DNA binding, or with a specific sequence motif or type of DNA e.g. promotor binding or rDNA binding.
Identifier: GO:0043565
Synonyms: sequence specific DNA binding
Parent terms: is a DNA binding
Child terms with annotated genes: methyl-CpG binding (24); telomeric repeat DNA binding (38); unmethylated CpG binding (9); sequence-specific single stranded DNA binding (13); sequence-specific double-stranded DNA binding (1585)
Aspect: molecular function
Further genes annotated only to more specific terms: 1196
Evidence codes: IBA biological aspect of ancestor; IDA direct assay; IEA electronic annotation; IMP mutant phenotype; IPI physical interaction; ISS sequence or structural similarity; NAS non-traceable author statement; TAS traceable author statement

Genes annotated directly (195):
- ARID5A: enables, IDA PMID:15640446
- ARNT (aryl hydrocarbon receptor nuclear translocator): enables, IDA PMID:7539918; IEA
- ATF4: enables, IDA (happens during cellular response to glucose starvation) PMID:22915762
- ATF6: enables, IDA PMID:28473536
- BCL2: enables, IDA PMID:12086670
- BCL6: enables, IDA PMID:15577913; IEA
- BPTF: enables, IDA PMID:10403843; IMP PMID:10575013
- CALCOCO1: enables, IDA PMID:16344550
- CBFB: contributes to, ISS; IBA; IEA
- CEBPG: enables, IDA PMID:7665092
- CENPB: enables, TAS PMID:11682612
- CHCHD2: enables, IDA PMID:23303788; IBA
- CSRNP1: enables, IBA; IEA
- CSRNP2: enables, IBA; IEA
- CSRNP3: enables, IBA; IEA
- CTCF: enables, IDA PMID:17827499; IEA
- CTCFL: enables, IDA PMID:18765639; ISS; IEA
- CUX1: enables, IDA PMID:15656993
- CUX2: enables, IDA PMID:15656993
- CXXC5: enables, IDA PMID:23303788
- DLX4: enables, IDA PMID:9073066
- E2F1: enables, IDA PMID:23332764; ISS; IEA
- E2F2: enables, IDA PMID:23332764
- E2F3: enables, IDA PMID:23332764
- EGR1: enables, IDA PMID:1662794; IDA PMID:25258363
- EGR2: enables, IDA PMID:17717711; IEA
- EGR4: enables, IDA PMID:23332764
- ELF2: enables, IDA PMID:14970218; IEA
- EOMES: enables, IDA PMID:20713518
- EPAS1: contributes to, IDA PMID:9079689 | enables, IEA
- ERCC6 (ERCC excision repair 6, chromatin remodeling factor): enables, IDA PMID:22483866
- ERF: enables, IDA PMID:23332764; IEA
- ESRRA: enables, IDA PMID:23836911; IEA
- ESRRB: enables, IDA PMID:12654265; IEA
- ESX1: enables, IDA PMID:15897875
- FOXC1: enables, IDA PMID:15277473; IDA PMID:7957066; IEA
- FOXC2: enables, IDA PMID:16081467; IEA
- FOXD1: enables, IDA PMID:7957066; IEA
- FOXD2: enables, IDA PMID:23332764; IEA
- FOXD4: enables, IEA; ISS PMID:7957066
- FOXE1: enables, IMP PMID:12165566; IMP PMID:16882747; IMP PMID:20094846; IMP PMID:20484477; 4 more
- FOXE3 (forkhead box E3): enables, IEA; ISS PMID:11980846
- FOXF1: enables, IEA; ISS PMID:7957066
- FOXF2: enables, IDA PMID:7957066; IDA PMID:8626802; IEA
- FOXH1: enables, IDA PMID:9702198; IEA
- FOXJ2: enables, IDA PMID:10777590; IEA
- FOXJ3: enables, IDA PMID:23332764; IEA
- FOXK2: enables, IDA PMID:12402362; IDA PMID:1339390; IDA PMID:16624804; IDA PMID:1909027; 1 more
- FOXL1 (forkhead box L1): enables, IDA PMID:7957066; IEA
- FOXO1: enables, IDA PMID:12228231; IEA
- FOXO3: enables, IDA PMID:10102273; IEA
- FOXO4: enables, IMP PMID:22972301; IDA PMID:23332764; IEA
- FOXP2: enables, IDA PMID:18987363; IEA
- FOXP3: enables, IDA PMID:11483607; IDA PMID:16873067; IDA PMID:19276356; IEA
- GATA1: enables, IMP PMID:12200364; IEA
- GCM2: enables, IDA PMID:15863676; IMP PMID:20190276
- GLI1: enables, IDA PMID:19706761; IDA PMID:2105456; IEA
- GLI2: enables, IDA PMID:15175043; IDA PMID:26565916; IDA PMID:9557682; IEA
- GRHL1: enables, IDA PMID:18288204; IEA
- GRHL2: enables, IDA PMID:19015635; IEA
- GSC2: enables, IDA PMID:23332764
- GSX1: enables, IDA PMID:11731616; IEA
- GZF1: enables, IDA PMID:16049025
- HEY2: enables, IDA PMID:11486045; IEA
- HHEX: enables, IDA PMID:10871399
- HIC1 (HIC ZBTB transcriptional repressor 1): enables, IDA PMID:15231840
- HIF1A: contributes to, IDA PMID:7539918; IDA PMID:8756616; IDA PMID:9079689 | enables, IEA
- HLF: enables, IMP PMID:8065331; IDA PMID:8164688
- HLX: enables, IDA PMID:9073066; IBA
- HMBOX1 (homeobox containing 1): enables, IDA PMID:23332764; IDA PMID:28473536
- HOXA1: enables, IDA PMID:23332764; IEA
- HOXA13: enables, IDA PMID:23332764; IMP PMID:23332764
- HOXA7: enables, IDA PMID:11435435
- HOXB13: enables, IDA PMID:23332764
- HOXB2: enables, IDA PMID:23332764
- HSF1: enables, IDA PMID:25963659; IEA
- IKZF3: enables, IDA PMID:34155405; ISS; IEA
- IRF1: enables, IDA PMID:7687740; IEA
- IRF2: enables, IDA PMID:7687740; IEA
- IRF3: enables, IDA PMID:17574024; IDA PMID:23332764
- IRF5: enables, IMP PMID:23332764
- IRF6: enables, IDA PMID:28473536
- IRX1: enables, IDA PMID:28473536
- IRX2: enables, IDA PMID:23332764
- KLF14: enables, IDA PMID:23332764
- LEF1: enables, IDA PMID:10825188
- LHX3: enables, IDA (has input FSHB) PMID:15271874; IEA
- LHX4: enables, IDA PMID:28473536; IEA
- LONP1: enables, IDA PMID:14739292; IEA
- MAFF: enables, IDA PMID:23332764
- MAFK: enables, IDA PMID:23332764; IEA
- MAPT: enables, TAS PMID:28386764
- MEF2A: enables, IDA PMID:10835359; IEA
- MEIS2: enables, IDA PMID:17178831; IEA
- MEIS3: enables, IDA PMID:17178831
- MEOX2: enables, IMP PMID:22206000; IDA PMID:9073066
- MMP12: enables, IMP PMID:24784232
- MSX2: enables, IDA PMID:9073066
- MYOG: enables, IDA PMID:11076940; IEA
- NEUROD1: contributes to, IDA PMID:10545951 | enables, IEA
- NFE2 (nuclear factor, erythroid 2): enables, TAS PMID:9305852
- NFE2L2: enables, IDA PMID:20452972; IEA
- NKX2-5: enables, IDA PMID:10948187
- NKX2-8: enables, IDA PMID:12167706; IEA
- NKX3-1: enables, IDA PMID:19780584; IEA
- NKX6-3: enables, IDA PMID:28473536
- NLRP3: enables, ISS; IBA
- NOBOX (NOBOX oogenesis homeobox): enables, IDA PMID:27798098
- NR1H2: contributes to, IEA | enables, IEA
- NR1H4: enables, IDA PMID:12815072; IEA
- NR2C2: enables, IDA PMID:10644740; IEA
- NR2E3 (nuclear receptor subfamily 2 group E member 3): enables, IDA (has input NR2E3) PMID:10220376; IEA
- NR2F1: enables, IDA PMID:10644740; IEA
- NR2F2: enables, IDA PMID:9343308; IEA
- NR2F6: enables, IDA PMID:10644740; IEA
- NR5A1: enables, IDA PMID:27378692; IEA
- NR5A2: enables, IDA PMID:16289203; IEA
- PAX3: enables, IDA PMID:11863357
- PBX4: enables, IEA; ISS PMID:11335119
- PGBD3: enables, IDA PMID:22483866; IBA
- PLAGL2: enables, IDA PMID:15361364; IBA; IEA
- POLRMT (RNA polymerase mitochondrial): enables, IDA PMID:29445193; IEA
- POU2AF2: enables, IDA PMID:35576971; IBA
- POU2F1: enables, IDA PMID:11997177; IDA PMID:7945330; IDA PMID:9242494
- POU2F2: enables, IDA PMID:9242494
- POU2F3: enables, IDA PMID:9242494; IEA
- POU3F1: enables, IDA PMID:9242494
- POU5F1: enables, IDA PMID:20713518
- POU6F1: enables, IDA PMID:8645295
- PPARG: enables, IDA PMID:9568716; IEA
- PPARGC1A: enables, IDA PMID:23836911
- PRDM16: enables, IDA PMID:12816872
- PRDM2: enables, IDA PMID:9334209
- PRDM5: enables, IDA PMID:17636019; IEA
- RAG1: enables, IEA; ISS; IBA
- RBPJ: enables, IDA PMID:23303788; IEA
- REPIN1: enables, IDA PMID:10606657; IDA PMID:2174103
- RFX5: enables, IDA PMID:23332764
- RORA: enables, IDA PMID:11053433; IEA
- RXRA (retinoid X receptor alpha): enables, IDA PMID:11915042; IEA
- SATB1: enables, IDA PMID:15851481
- SCRT1: enables, IDA PMID:23332764
- SHOX (SHOX homeobox): enables, IDA PMID:11751690; IMP PMID:11751690
- SIRT3: enables, IDA PMID:29445193
- SIX1: enables, IDA PMID:15141091; IEA
- SMAD3: enables, IDA PMID:10823886; IEA
- SMAD4: enables, IDA PMID:10823886
- SNAI2: enables, IDA PMID:10518215; IDA PMID:10866665
- SOX2 (SRY-box transcription factor 2): enables, IDA PMID:20713518
- SOX9: enables, IDA PMID:31194875; IEA
- SP1: enables, IDA PMID:12169688; IEA
- SP4 (Sp4 transcription factor): enables, IDA PMID:23332764; IEA
- SPDEF: enables, IDA PMID:23332764; IEA
- SPI1: enables, IDA PMID:33951726; IEA
- TBX1: enables, IDA PMID:11111039; IDA PMID:22095455
- TBX2: enables, IDA PMID:11111039
- TBX21: enables, IDA PMID:23332764
- TBX3: enables, IDA PMID:11689487
- TBX5: enables, IDA PMID:11431700; IDA PMID:12499378
- TCF7L2 (transcription factor 7 like 2): enables, IDA PMID:14661054; IMP PMID:16532032
- TFAM: enables, IDA PMID:29445193
- TFAP2A: enables, IDA PMID:12586840; IMP PMID:1998122
- TFAP2B: enables, IDA PMID:11505339; IDA PMID:12169688
- TFAP4: enables, IDA PMID:2123466
- THAP1: enables, IDA PMID:15863623; IDA PMID:17003378; IDA PMID:18073205; IMP PMID:19182804; 2 more
- THAP9: enables, IDA PMID:20010837
- TLX2 (T cell leukemia homeobox 2): enables, IDA PMID:10869550
- TP63: enables, IDA PMID:24594668; IEA
- TSNAX: contributes to, IEA | enables, IEA
- USF1: enables, IDA PMID:2249772; IEA
- VENTX: enables, IMP PMID:23332764
- WT1: enables, IDA PMID:1662794; IDA PMID:25258363; IDA PMID:7720589; IDA PMID:8119964
- YY2: enables, IDA PMID:23332764
- ZBED1: enables, IDA PMID:23332764
- ZBTB14: enables, IDA PMID:17714511
- ZBTB18: enables, IDA PMID:9756912
- ZBTB33: enables, IDA PMID:20403812
- ZBTB4: enables, IDA PMID:20403812
- ZBTB49: enables, IDA PMID:25245946
- ZGPAT: enables, IDA PMID:19644445
- ZIC3: enables, IDA PMID:17764085
- ZKSCAN3 (zinc finger with KRAB and SCAN domains 3): enables, IDA PMID:23434374
- ZNF140 (zinc finger protein 140): enables, IDA PMID:28473536
- ZNF148: enables, IDA PMID:12771217
- ZNF174: enables, IDA PMID:28473536
- ZNF224 (zinc finger protein 224): enables, IDA (has input ALDOA) PMID:12527367; IEA
- ZNF24: enables, IDA PMID:11532988; ISS; IEA
- ZNF263: enables, IDA PMID:28473536
- ZNF274: enables, IDA PMID:21170338
- ZNF281: enables, IDA PMID:10405178; IDA PMID:12771217
- ZNF300: enables, IDA PMID:20585888; IEA
- ZNF35: enables, IDA PMID:8477855
- ZNF423 (zinc finger protein 423): enables, IMP PMID:27727273; IEA
- ZNF711: enables, IDA PMID:20346720
- ZNF76: enables, IDA (has input NCBI_Gene:21454) PMID:10893243

Genes annotated directly: enables, IEA (262):
HAND2, FOXO6, MAF, ZNF226, ZNF253, YY1, HNF4A, NFATC2, SOX7, GMEB1, REL, ELK3, GMEB2, SNAI1, MSX1, CEBPB, LMX1B, STAT6, PTF1A, ASCL2, HOXA2, ASCL1, ZNF589, RXRG, FOXN4,
NR3C1, PBX1, ZNF833P, RFC1, ZBTB35, NFYB, HAND1, PAX6, ZNF614, CEBPA, SP5, FOXQ1, DMRT2, ZNF343, FOXD4L3, ETV2, ZBTB7A, NR4A3, POU3F2, SOX18, FOXK1, SP3, PKNOX2, ELK1, RORB,
LOC122539214, FOXL3, FOXD3, RELA, FOSB, NR2C1, SOX8, TSN, ELK4, ZNF611, SMAD1, GATA5, SPIC, CREB1, ZNF75CP, LHX6, ETV4, NR1D2, DMRTA2, ALX4, NKX6-2, PDX1, ERG, ZNF223, ZNF396,
MTA3, FOXI3, ERFL, ETV7, NR1I3, SATB2, FLI1, ISL1, LHX9, PROX1, SIX3, SREBF1, NFYA, FOXN2, MTA1, BSX, THAP10, ETV3, ZNF410, ETV1, LHX1, SUZ12, ZNF155, GATAD2A, RARB,
LHX5, FOXJ1, FEZF1, RARA, FOXM1, DMRTB1, GABPA, FOXP4, HOXD1, ESR1, NKX6-1, FOXA2, FOXP1, GOLGB1, STAT3, IKZF4, FOXB2, ZNF225, EGR3, SIX5, FOXS1, ETS1, FOXR2, NR3C2, ETV5,
FOXA3, ZNF530, SP9, HNRNPU, FEZF2, FOXD4L5, STAT5A, GATAD2B, HSF2, FOXD4L6, SIX4, PGR, VRTN, PITX2, ESRRG, AR, NSD2, HNF1A, MTA2, PBX3, DMRT3, HSFY1, PRDM9, GATA3, HNF4G,
FOXO3B, ZNF235, HOXB8, NR1D1, HSFX4, ZNF234, KLF4, FOXR1, FOS, EHF, GATA6, ETS2, ELF4, LHX8, HSFX3, PAX7, TRPS1, ETV3L, ATF2, HMX3, HSF4, FOXA1, ZKSCAN1, E2F6, LHX2,
ATF1, JUND, HSFX1, CAMTA1, PPARD, TP53BP1, POU1F1, FEV, ZNF222, SIX2, ZSCAN31, ESR2, TRIM24, FOXN3, REST, ZNF175, NR2E1, KLF5, GLI3, NR1H3, DMRT1, FOXD4L4, NR4A1, EZH2, ELF5,
POU4F3, NR1I2, FERD3L, SOX17, RFX3, ZNF892, GATAD1, CAMTA2, ZBTB48, SPIB, TEAD4, HSF5, FOXD4L1, ZGLP1, THRA, SRF, MYOD1, PKNOX1, CDX2, ALX1, BARX2, SHOX2, MEN1, HOXB1, ISL2,
ZNF485, DMRTA1, THRB, RXRB, NR4A2, FOXL2, SP8, MYF5, VDR, FOXI2, ZNF875, HEYL, ATOH1, SOX1, DMRTC2, ZNF845, ISX, NKX2-2, FOXG1, GATA2, ELF3, ELF1, ZNF818P, RARG, KDM6B,
ZNF497, RERE, MEIS1, FOXN1, HESX1, BCL11B, XBP1, NFKB1, POU4F2, NKX2-1, RORC, ETV6

Genes annotated directly: enables, IBA (16):
CHCHD2P9, JMJD4, MYBBP1A, MYRF, MYRFL, PGBD1, PGBD2, RAG2, SAFB, SNAPC1, ZFY, ZNF316, ZNF438, ZNF451, ZNF672, ZNF787

Genes annotated directly: enables, ISS (5):
- BMAL1 (basic helix-loop-helix ARNT like 1)
- OSR2 (odd-skipped related transciption factor 2)
- SCX (scleraxis bHLH transcription factor)
- SOX14 (SRY-box transcription factor 14)
- TAF1 (TATA-box binding protein associated factor 1)

Genes annotated directly: enables, ISS; IEA (13):
- ATF5 (activating transcription factor 5)
- MAFB (MAF bZIP transcription factor B)
- ZSCAN10 (zinc finger and SCAN domain containing 10)
- POU3F3 (POU class 3 homeobox 3)
- MEOX1 (mesenchyme homeobox 1)
- IRF4 (interferon regulatory factor 4)
- BATF (basic leucine zipper ATF-like transcription factor)
- HES1 (hes family bHLH transcription factor 1)
- POU4F1 (POU class 4 homeobox 1)
- SOX13 (SRY-box transcription factor 13)
- GRHL3 (grainyhead like transcription factor 3)
- CLOCK (clock circadian regulator)
- DMBX1 (diencephalon/mesencephalon homeobox 1)

Genes annotated directly: enables, IEA; ISS (5):
NR6A1, PPARA, GATA4, FOXB1, FOXI1

Complexes and other annotated entities (13):
- CSL-NOTCH1-MAML transcriptional activation complex: enables, IPI PMID:19907488
- DREAM transcriptional repressor complex, RBL1 variant: enables, NAS PMID:23842645
- DREAM transcriptional repressor complex, RBL2 variant: enables, NAS PMID:23842645
- E2F1-DP1 transcription factor complex: enables, IDA PMID:8405995
- E2F4-DP1 transcriptional regulator complex: enables, IDA PMID:8405995
- E2F6-DP1 transcriptional repressor complex: enables, IDA PMID:9704927
- Hypoxia-inducible transcription factor complex, HIF1: enables, IDA PMID:30429208
- Hypoxia-inducible transcription factor complex, HIF2: enables, IDA PMID:23434853
- RNA polymerase I selectivity factor 1 complex: enables, IDA PMID:17318177
- RXRalpha-TRalpha nuclear hormone receptor complex: enables, IDA PMID:1310350
- RXRalpha-TRbeta nuclear hormone receptor complex: enables, IDA PMID:26289479
- SMAD2-SMAD4 complex: enables, NAS PMID:15350224
- SNIP1/SkIP associated RNA-processing complex: enables, IDA PMID:18794151
